Organism: Homo sapiens
Source: KEA3, STRING.bind library
Content: physical partners from STRING

Interacting proteins (181):
A1BG-AS1, ABLIM1, ABLIM2, ABLIM3, ACTA1, ACTN1, ACTN2, ACTN3, ACTN4, AGRN, ANXA8, APBB1IP, AQP1, ARHGAP26, ARHGAP35, ARHGEF28, ARHGEF6, ARHGEF7, ASAP1, BCAR1, CAPN1, CAPN2, CD63, CDC42, CHRM1,
CHRNA1, CRK, CRKL, CSK, CTNNB1, CTTN, CXCR4, DAG1, DCC, DLGAP3, DMD, DOCK1, DOCK5, DUSP3, ELMO1, ELMO2, ENG, EPHB2, EPS8, EZR, FGA, FGB, FGFR1, FGFR2, FGFR3,
FGFR4, FGG, FHL2, FN1, FNDC1, FRK, FYN, GIT2, GPER1, GRB2, GRB7, HGF, HRAS, HSP90AA1, IGDCC3, IGDCC4, ITGA1, ITGA10, ITGA11, ITGA2, ITGA2B, ITGA3, ITGA4, ITGA5, ITGA6,
ITGA7, ITGA8, ITGA9, ITGAV, ITGB1, ITGB2, ITGB3, ITGB4, ITGB5, ITGB6, ITGB7, ITGB8, ITGBL1, KCNMA1, KDR, KRAS, LAMA1, LAMA2, LAMA3, LAMA4, LAMA5, LAMB1, LAMB2, LAMB3, LAMC1,
LAMC2, LAMC3, LCK, LDB3, LPXN, MAG, MAPK1, MAPK8IP3, MET, MLC1, NCAM1, NCK1, NCK2, NEDD9, NEO1, NOLC1, NTN1, PAK1, PAK2, PAK3, PAK4, PAK5, PDLIM1, PDLIM2, PDLIM3,
PDLIM4, PDLIM5, PDLIM7, PIAS1, PRTG, PTEN, PTK7, PTPN21, PTPRA, PTRH2, PXN, RAC1, RAP1A, RAP1B, RAP2A, RAP2C, RAPGEF1, RAPSN, RASA1, REM1, RET, RHOA, RHOB, RHOC, SDK2,
SH3GL1, SHB, SOS1, SPTA1, SPTAN1, SPTB, SPTBN1, SPTBN2, SPTBN4, SPTBN5, SRC, SYNPO2, SYNPO2L, TGFB1I1, TJP1, TLN1, TLN2, TLNRD1, TNC, TNS1, TRIO, TRIP6, TYK2, UNC5C, UTRN,
VCL, VWF, WAS, WASL, YES1, ZYX

Kinase: PTK2 (protein tyrosine kinase 2)
